Set: GOBP_MITOCHONDRIAL_OUTER_MEMBRANE_PERMEABILIZATION
Species: Mus musculus
Database: MSigDB 2026.2.Mm, GO biological process
Description: mitochondrial outer membrane permeabilization
Exact source: GO:0097345

Members (29):
Rhot2 Acaa2 Ckmt1 Ier3 Slc35f6 Hspa1a Siva1 Bak1 Bid Bnip3 Bcl2l1 Tmem102 Slc25a5 Bok Lrrk2 Eya2 Zfp13 Gclc Mpv17l Fzd9 Vdac2 Tmem14a Bloc1s2 Hip1r Atp5if1
Gsk3a Rhot1 Gsk3b Mul1
